Organism: Homo sapiens
Source: miEAA, miRTarBase mature

microRNAs (10):
hsa-miR-10a-5p hsa-miR-1225-3p hsa-miR-1233-3p hsa-miR-15b-5p hsa-miR-4292 hsa-miR-4668-5p hsa-miR-570-3p hsa-miR-6779-3p hsa-miR-6791-5p hsa-miR-6807-5p

microRNA set: AP5S1
